xeroderma pigmentosum group B
Saccharomyces cerevisiae S288C, Alliance of Genome Resources disease annotations

A xeroderma pigmentosum characterized by that has material basis in mutation in the ERCC3 gene on chromosome 2q14.

Identifier: DOID:0110850
Synonyms: xeroderma pigmentosum, complementation group B; XPB; XPBC
Parent terms: is a xeroderma pigmentosum
Evidence codes: IEA electronic annotation

Associated genes (1):
- SSL2 (TFIIH/NER complex ATPase/helicase subunit SSL2): implicated via orthology, IEA based on ERCC3 (Hsa), Ercc3 (Mmu)
